# HP_DEMYELINATING_MOTOR_NEUROPATHY

Organism: Homo sapiens
Source: MSigDB 2026.2.Hs, Human Phenotype Ontology

Demyelinating motor neuropathy. Demyelination of peripheral motor nerves. [https://orcid.org/0000-0002-0736-9199]

Members (8):
SELENOI SPTBN4 GJC2 NDC1 TFG ARHGAP19 NEFL RNASEH1

Exact source: HP:0007220
